Chronic obstructive pulmonary disease
Rattus norvegicus, miEAA, MNDR mature

microRNAs (13):
- rno-miR-145-5p
- rno-miR-151-5p
- rno-miR-181a-5p
- rno-miR-181b-5p
- rno-miR-181d-5p
- rno-miR-199a-5p
- rno-miR-214-3p
- rno-miR-28-5p
- rno-miR-30a-5p
- rno-miR-30c-5p
- rno-miR-376b-3p
- rno-miR-423-3p
- rno-miR-674-5p
